# PTPN14

Organism: Homo sapiens
Source: Harmonizome dataset Pathway Commons Protein-Protein Interactions
Set type: interacting protein
Association: protein-protein associations from low-throughput or high-throughput protein-protein interaction data
Measurement: association by data aggregation

protein tyrosine phosphatase, non-receptor type 14. The protein encoded by this gene is a member of the protein tyrosine phosphatase (PTP) family. PTPs are known to be signaling molecules that regulate a variety of cellular processes including cell growth, differentiation, mitotic cycle, and oncogenic transformation. This PTP contains an N-terminal noncatalytic domain similar to that of band 4.1 superfamily cytoskeleton-associated proteins, which suggested the membrane or cytoskeleton localization of this protein. It appears to regulate lymphatic development in mammals, and a loss of function mutation has been found in a kindred with a lymphedema-choanal atresia. [provided by RefSeq, Sep 2010] (NCBI Entrez Gene Database, 5784)

Genes (554):
TJP2, COPG2, PKP2, PPFIBP1, TPD52L1, XRCC5, SSR4, CDK17, TEAD3, MARK2, KPNA4, CDC42EP1, STK38L, PPP2R5D, MTREX, CPEB4, FOXO3, MPHOSPH9, HASPIN, GCN1, CNMD, CYFIP2, TBC1D5, MSH3, LSR,
SIPA1L3, TRIM28, KIAA0753, CAMKK1, MYC, VAMP8, SHROOM2, HSPA8, MCMBP, CPVL, IGF2BP1, SNTB2, COPG1, ARHGEF2, GARRE1, CEP85, KIAA0930, NONO, PKP4, MAGI1, DDX52, HDAC5, HADHB, NPM1, ASPM,
HSPD1, TRMT1L, WWC2, KIAA1549, MOB2, NELFB, GAPVD1, PPP1CA, YWHAQ, MARK1, RALGPS2, STXBP4, LUZP1, HNRNPK, RAE1, NDUFS2, TUBA4A, PFKFB2, KNDC1, DNAJB6, TBKBP1, KPNB1, MOB1B, MIPOL1, PLEKHA1,
CCT3, PRPF6, ZFP36L2, POLR2B, MPDZ, SMARCA5, AGAP3, RASSF8, TCHP, ALDH18A1, KIAA1671, AMOT, PELO, ATAD3B, NDUFS3, MSH6, CLASP2, WWOX, PLK1, PARP8, NCKAP1, AKAP8L, YWHAH, MOGS, TBC1D4,
KIF7, ERCC3, STK3, CDH1, ALDH1B1, XYLT1, SDK1, MRPS22, MIPEP, POLE, KLC2, ACTL6A, HSPA4L, TANC2, CSE1L, DNAJA2, AKT1S1, PLEKHG1, RABEP1, KLC4, IQGAP3, PDZD11, CCDC85C, XPO1, GRIP1,
MAP2K2, ELP1, IPO13, GANAB, TSC2, LRPPRC, TCP1, IRS2, WBP2, SACK1B, SORBS1, AFDN, IRAK1, HGS, LIMA1, DYNLL1, LRCH3, CCT2, MMS19, RICTOR, RTKN, NAV2, DIMT1, DYNLL2, RBM15,
ARL1, PSMD3, ANKRD52, FBXW8, CCDC6, YWHAG, EDC3, MAP2K1, ABCB7, LARP1, SPTLC1, RAB11FIP1, PALS1, ROBO2, IKZF2, SAMD4B, MAX, DOCK11, RAB11FIP5, CDK1, RAB11FIP2, IPO7, RUVBL1, TNRC6A, PSMB3,
LATS2, MARK3, TOP1, DOCK8, SIPA1L1, MICALL2, EXO1, HDAC7, FUBP3, ATP5IF1, IL4R, UBR2, TBC1D22A, MAP4K4, CRTC1, FAM53C, CBL, YWHAZ, PIK3C2A, HNRNPA0, DOCK7, WWC1, ERBIN, ANKRD28, PPFIA1,
CEP72, NCKAP5L, ARSB, MAPKAP1, ANKRD44, NF1, CCT4, SHROOM3, EP400, DDX20, TUBG1, SSX2IP, PPM1H, RCOR3, WNK1, ACOT8, DDX3X, PPP6C, PDZD2, LRCH2, PSMC6, GIGYF2, R3HDM2, MOB1A, NHERF2,
CEP192, ANAPC1, CCT6A, RPN1, UNK, PARD3, FASN, UBC, RNH1, HELZ, GTF3C2, ATP2A2, KLC1, KLC3, TJP1, NME7, NDUFS1, DHX15, CUL2, OFD1, NDUFA8, PPP6R2, PTEN, RPN2, ZNF121,
SUCLG1, REEP4, PLOD3, FBXW11, ASS1, HELLS, SLC25A12, NINL, PRKDC, KIF1C, HUWE1, CTNNB1, HNRNPF, XRCC6, PSME4, CDK18, LRR1, EIF4ENIF1, DDB1, R3HDM1, ATP1A1, DDX6, NUP133, NELFA, HYOU1,
RASSF5, CTNNA1, CAVIN3, SNTB1, DPM1, TOP2A, REEP1, GLMN, OSBPL3, RFC5, LMO7, PABIR2, CHD4, SLC25A6, STUB1, SMC2, YAP1, CCN1, BLTP3B, SLC25A1, DDX1, SMC4, MAST2, RFC2, SPICE1,
HSPB1, PUM1, NEK9, COPS4, PSMA4, WDR77, AMPD2, SAV1, FANCD2, SORBS2, SHKBP1, XDH, FBL, NOTCH2, XPO5, PSMA5, POLD1, CEP250, TNRC6B, KPNA2, MSH2, RNGTT, KIF25, PHLDB2, EIF4A1,
RAF1, MIA3, SPATA31E1, ZNF281, TBC1D1, BCAR1, EEF1G, KSR1, TBK1, MYO9B, DCAF7, ERP44, CCT5, CEPT1, PDLIM7, TTC27, ABLIM1, LIMD1, NLRX1, KIF1B, RPP30, CEP170, IGF2BP2, RUVBL2, DNAJA3,
HDAC6, AMOTL1, PSMA7, DENND4C, IDH3G, VIPAS39, NOP56, PSMD4, TUT4, MLH3, BAD, TTN, FBXW7, XPOT, AKAP8, NOTCH1, LONP1, UBA52, RIN3, SQOR, PSMB5, KIF23, MYBBP1A, CCT8, IRS4,
HDAC4, IDH3A, CEP170B, PSMB4, VHL, P4HA1, STK4, CSPP1, EIF3E, NIN, RAPGEF2, SIPA1L2, BRAF, CDC25C, BAIAP2, OAT, RADIL, TRRAP, RAPGEF6, PCM1, KIRREL1, PSMA1, DST, VPS33B, GCDH,
BTRC, CDK16, CSNK1D, KIFBP, MYO5C, EPB41L3, IQGAP2, SQSTM1, PPP2R1A, MARS1, SHOC2, NRXN3, CCDC138, AMOTL2, CHTF18, ATP5MF, CTNNA2, PPT1, SPEG, IPO11, PSMD2, RANBP2, EPB41L2, LRCH1, LATS1,
YWHAE, ALG13, IDH3B, TTC28, IPO4, PIBF1, NAV1, NCKIPSD, NADK, HDAC2, DMTN, CAVIN1, SH3RF3, JUP, BCR, PSMC2, LMNA, PPP1R13B, MFGE8, SEC61A1, USP8, SNRNP200, DENND4A, HSPH1, CRTC2,
YWHAB, HACL2, LZTS2, ARAF, DENND1A, PSMC1, PSMA2, IQCE, TMPO, LIN7C, PSMB1, PLEKHA7, CRTC3, SLC25A13, NDUFA5, H2BC13, ZCCHC8, JCAD, CLASP1, POLR2A, ETFA, SAMD4A, PPP2R2A, SEC31B, GTF3C3,
SMARCC1, SKP1, NUP153, C1QBP, WWP1, SH3RF1, TRIM32, ENTR1, RASAL2, HIGD1A, NF2, GIGYF1, PSMA3, TRIP11, SCO2, PCBP1, CSNK1A1, SH3PXD2A, TBC1D22B, MCM7, MAST3, XRN1, GTF3C1, CGN, RIMS2,
DOCK6, EIF4E2, MRPS34, NYNRIN, ARF4, SARS1, PTGES2, CPAP, ATP5F1C, TUBGCP2, U2SURP, USP54, PATJ, PSMC4, KIF5B, AASS, IPO9, SEC16A, TP53BP2, CCP110, UTRN, PTPN13, HSPA4, PSMC3, MAP3K2,
CYLD, PI4KB, SRGAP2, IK, DYNC1H1, CEP152, CNTROB, MYO9A, PRKCI, TIAM1, WWP2, STAM, HDAC1, PLEKHA5, PAK4, UBE3C, GTF2I, ECPAS, EIF3I, RFC3, GTF3C4, SLIT2, PPP6R1, ATAD3A, MTMR12,
EFTUD2, NUCLEOLIN, TSC1, SLC25A11

Link: http://www.ncbi.nlm.nih.gov/gene/5784
